regulation of endosomal vesicle fusion
Sus scrofa, Gene Ontology annotations

Any process that modulates the frequency, rate or extent of endosomal vesicle fusion.

Identifier: GO:1905364
Synonyms: regulation of endosome vesicle fusion
Parent terms: is a regulation of vesicle fusion
Regulates: regulates endosomal vesicle fusion
Aspect: biological process
Evidence codes: IEA electronic annotation

Genes annotated directly (1):
- SPHK1 (sphingosine kinase 1): involved in, IEA
